Organism: Candidozyma auris
Source: Gene Ontology annotations
Aspect: biological process
Evidence codes: IEA electronic annotation

Genes annotated directly (1):
- B9J08_002554: acts upstream of or within, IEA

GO term: adenosine 5'-(hexahydrogen pentaphosphate) catabolic process
The chemical reactions and pathways resulting in the breakdown of adenosine 5'-(hexahydrogen pentaphosphate).
Identifier: GO:1901911
Synonyms: adenosine 5'-(hexahydrogen pentaphosphate) breakdown; adenosine 5'-(hexahydrogen pentaphosphate) catabolism; adenosine 5'-(hexahydrogen pentaphosphate) degradation
Parent terms: is a purine ribonucleotide catabolic process
